Cell type: Chondrocytes
Species: Homo sapiens
Database: PanglaoDB
Organ: Connective tissue
Germ layer: Mesoderm

Canonical markers (46):
TCF4, PRG4, TNC, COL10A1, RUNX3, GLI3, COL9A1, PTHLH, NOG, RUNX2, FGF18, COL2A1, S100A9, CHODL, SMO, PBX3, CRTAC1, MIA, CREB3L2, MATN1, IL10RA, MGP, BMP2, VEGFA, SOX6,
LUM, MMP13, ATRX, S100A8, STAT1, SDC3, GADD45B, ATF4, VDR, DLK1, SHOX, IGF2, EMP1, AGER, SCRG1, LCN2, COMP, CHAD, ACAN, CYTL1, MATN3

Other markers (5):
COL11A1, HAPLN1, CTNNB1, COL9A3, COL6A1
